protein expression absent WBPhenotype:0001410
Caenorhabditis elegans, WormEnrichr library Phenotypes WormBase 2018

Set type: genes associated with a phenotype

Genes (47):
ama-1 apr-1 aspm-1 ceh-39 cki-2 daf-18 egl-20 fem-1 glo-1 glp-1 hcf-1 hif-1 hlh-3 ing-3 larp-1 let-60 lin-10 lin-61 mel-26 mig-14 mig-6 nnt-1 odr-3 par-1 pat-3
pisy-1 plc-4 prp-40 R05G6.18 R119.5 rack-1 sex-1 sma-9 sut-1 taf-10 taf-4 taf-5 taf-9 tax-2 tax-4 tlk-1 trpp-3 unc-2 unc-31 unc-52 unc-85 zen-4
